Organism: Homo sapiens
Source: ChEA3 tissue library, lymphatic
Content: genes co-expressed with the factor in samples of this tissue

Co-expressed genes (300):
ZNF142, EPS15L1, ICOSLG, ARID1A, CRB2, SRRM2, NUP210, ATP2A3, ARL17A, SIDT1, TRANK1, MAU2, MIDEAS, SIPA1L3, SLC44A2, SF1, INPP5D, TSSK4, HECTD4, GVINP1, CLEC16A, KMT2D, ST6GAL1, ZFP3, ORAI2,
DOCK2, ZNF827, DOCK8, INTS4, ADCY7, SPG11, KDM2A, ATF7IP, DTX2, MRTFA, PPM1K, DOP1B, EP400, RNF216, DCDC2B, KDM4C, SEL1L3, PHC3, BNIP3P11, SEMA4B, LRRC37A4P, LPAR5, EHMT1, RHBDD1, CTB-133G6.1,
SLC4A5, ZNF37BP, AKNA, IQCN, ZNF687, PI4KA, FCRL1, SRCAP, RHBDF2, PSD4, TLE3, UBAP1L, CTA-150C2.20, ADAR, KANSL1, CCDC97, ATP9B, MED22, RP11-1415C14.3, ZNF646, ELF4, SBF1, ABHD18, NSUN4, ARID1B,
PI4KAP2, BPTF, PAX5, GGA2, TNFRSF13C, BRD4, ZNF527, SLC37A1, TRIM62, ANKMY1, VPS13B, SP110, NCOA3, TMEM131, CYTH1, AFF3, PRRC2A, DNAH1, DTX2P1, DOCK10, KASH5, PIK3C2B, BAZ2A, RAI1, LNPEP,
TBPL2, S100PBP, MAP3K14, FMNL3, CTC-281F24.3, COL19A1, KBTBD6, PCNX3, DNM2, IL16, BTBD6P1, PARP15, MS4A4E, DNAJC16, BICRAL, GPR75, SYNRG, CYSLTR1, STAT6, PLEKHG7, LAPTM5, WDFY4, LPIN1, KDM2B, RABL2A,
RIPOR2, CD37, AC141586.5, WDPCP, ZNF107, SP140L, CYB5R5, CYFIP2, PARVG, CASP2, TENT5C, SLC25A47P1, RHOH, SP2, POM121C, LRRN2, NUAK2, ARHGAP27, PLEKHM1P1, ZNF708, TTC24, PMS2P9, ZNF280B, ZNF671, RABL2B,
TLR6, DENND4B, TUBGCP4, SETD1B, LINGO3, USP6NL, EIF4EP1, POM121, ZNF469, GS1-124K5.2, GTPBP1, RNF44, RCSD1, FAM13B, USF3, RESF1, MICAL3, ALOX5, ZSCAN30, TUT4, STAT2, UBE2O, EDDM3CP, BEND4, MAST3,
SMG7, CREBBP, LRRC37A2, MTMR4, ITPR1, TTC7A, TRAK1, RASGEF1B, SAMD9L, AMPD3, AC002400.1, NPIPB9, TBC1D22A, STK10, TRIM22, PRPF8, NSD1, PRR12, TATDN2, PPIP5K1, RP11-517P14.7, ACSS1, RP11-927P21.7, CYBC1, PLEKHA2,
ZDHHC4P1, RP11-534L6.3, AMER1, SIDT2, IGHV4-34, SF3A1, IQSEC1, PLEKHG2, EP300, SZT2, CD74, TOP3B, ALOX12, FAM53B, PLXNA3, DLK2, SON, PARP14, AC006978.6, RP4-800G7.3, JADE2, TMEM63A, CARNS1, ZNF585B, UBE2V2P3,
IGKV2D-30, CTD-2509G16.3, HTN3, SMG1, RBM33, TRAF5, MAN2B2, CYB561A3, ZNF81, TTC34, FNTAP2, SPDYE10, SPDYE16, CNTRL, PACS1, FCMR, GPATCH8, SYK, DIDO1, ESR2, MORC4, PRKCE, RREB1, ZNF317, RP11-564A8.4,
RP3-407E4.4, OR52N4, CD79A, SNRNP200, RAPGEF1, BLOC1S6, FCHSD2, HIF1AN, CCDC88C, SMARCC2, RAB3IP, RP11-2C24.9, UBIAD1, SYVN1, FNDC9, LARGE2, WDFY2, NAA40, TRAF3, SNX29, HUWE1, GPR132, APBB1IP, TLR1, TCEANC2,
DTX3L, ZBTB24, PRRC2C, PLD4, HPS4, OSBPL7, ZXDC, HCFC1, NLRC5, ZNF207, DNHD1, MAML2, OSBPL2, OR7E7P, NUP153, ANKRD44, TREML2, WASH5P, CH17-431G21.1, NELFA, DCLRE1C, ZNF585A, PTK2B, RPL4P6, SLC22A20P

Transcription factor: ZNF592 (zinc finger protein 592)
